GO term: protein quality control for misfolded or incompletely synthesized proteins
Species: Homo sapiens
Database: Gene Ontology annotations
Description: The chemical reactions and pathways resulting in the breakdown of misfolded or attenuated proteins.
Identifier: GO:0006515
Synonyms: degradation of misfolded or incompletely synthesized proteins; misfolded or incompletely synthesized protein breakdown; misfolded or incompletely synthesized protein catabolic process; misfolded or incompletely synthesized protein catabolism; misfolded or incompletely synthesized protein degradation; protein quality control (PQC)
Parent terms: is a protein catabolic process
Child terms with annotated genes: nuclear protein quality control by the ubiquitin-proteasome system (4); cytoplasm protein quality control (4); mitochondrial protein quality control (4)
Aspect: biological process
Evidence codes: IBA biological aspect of ancestor; IDA direct assay; IEA electronic annotation; IMP mutant phenotype; ISS sequence or structural similarity

Genes annotated directly (21):
- ANKZF1 (ankyrin repeat and zinc finger peptidyl tRNA hydrolase 1): involved in, IDA PMID:29632312; IDA PMID:30244831; IDA PMID:31011209; IDA PMID:32075755
- ATXN3 (ataxin 3): involved in, ISS; IBA; IEA
- ATXN3L (ataxin 3 like): involved in, IBA
- CLPP (caseinolytic mitochondrial matrix peptidase proteolytic subunit): involved in, IBA
- FBXL17 (F-box and leucine rich repeat protein 17): involved in, IDA PMID:30190310
- HDAC6 (histone deacetylase 6): involved in, IMP PMID:14675537
- IRGQ (immunity related GTPase Q): involved in, IDA PMID:39481378
- LONP1 (lon peptidase 1, mitochondrial): involved in, IEA; IBA
- LONP2 (lon peptidase 2, peroxisomal): involved in, IEA
- LONRF2 (LON peptidase N-terminal domain and ring finger 2): involved in, IBA
- OMA1 (OMA1 zinc metallopeptidase): involved in, IMP PMID:20038677; IBA
- PEX10 (peroxisomal biogenesis factor 10): involved in, ISS PMID:35768507
- PEX12 (peroxisomal biogenesis factor 12): involved in, ISS PMID:35768507
- SAYSD1 (SAYSVFN motif domain containing 1): involved in, IDA PMID:36848233; IBA
- STUB1 (STIP1 homology and U-box containing protein 1): involved in, IDA PMID:16831871; IBA; IEA
- UBE2W (ubiquitin conjugating enzyme E2 W): involved in, ISS
- UBR4 (ubiquitin protein ligase E3 component n-recognin 4): involved in, IDA PMID:23555265
- YME1L1 (YME1 like 1 ATPase): involved in, IMP PMID:22262461; IBA
- ZER1 (zyg-11 related cell cycle regulator): involved in, IMP PMID:31273098
- ZSWIM8 (zinc finger SWIM-type containing 8): involved in, IDA PMID:35989311
- ZYG11B (zyg-11 family member B, cell cycle regulator): involved in, IMP PMID:31273098

Further genes annotated to more specific terms (10):
AFG1L AFG3L2 AKIRIN2 CUL3 KLHL15 OXA1L RNF126 TMEM126A UBR5 VCP
